Organism: Arabidopsis thaliana
Source: miEAA, GO Annotations indirect mature

microRNAs (4):
- ath-miR173-5p
- ath-miR172d-3p
- ath-miR172c
- ath-miR172b-3p

microRNA set: meristem maintenance (GO:0010073)
